chr10 6152196 6152262
Homo sapiens, miEAA, miRBase Cluster precursor

microRNAs (2):
hsa-mir-3155b, hsa-mir-3155a
